Organism: Drosophila melanogaster
Source: FlyBase gene groups

Members (3):
- heix (heixuedian)
- Coq2 (Coenzyme Q biosynthesis protein 2)
- Cox10 (Cytochrome c oxidase assembly factor 10)

Gene group: Aromatic prenyltransferases (APTF)
Identifier: FBgg0001651
Parent terms: subgroup of Prenyltransferases (PTF)
